Organism: Xenopus tropicalis
Source: Gene Ontology annotations
Aspect: biological process
Evidence codes: IBA biological aspect of ancestor; IEA electronic annotation; ISS sequence or structural similarity

Genes annotated directly (7):
- alg10 (ALG10, alpha-1,2-glucosyltransferase): acts upstream of or within, IEA
- alg11 (ALG11, alpha-1,2-mannosyltransferase): acts upstream of or within, ISS | involved in, IBA
- alg13l (ALG13, UDP-N-acetylglucosaminyltransferase subunit-like): acts upstream of or within, IEA
- alg14 (ALG14, UDP-N-acetylglucosaminyltransferase subunit): acts upstream of or within, IEA | involved in, IBA
- dpagt1 (dolichyl-phosphate (UDP-N-acetylglucosamine) N-acetylglucosaminephosphotransferase 1 (GlcNAc-1-P transferase)): acts upstream of or within, IEA
- rft1 (RFT1 homolog): acts upstream of or within, IEA; ISS
- srd5a3 (steroid 5 alpha-reductase 3): acts upstream of or within, IEA | involved in, IBA

Genes annotated directly: involved in, IBA (5):
alg2, alg5, alg6, alg8, dpm1

GO term: dolichol-linked oligosaccharide biosynthetic process
The chemical reactions and pathways resulting in the formation of dolichol-linked oligosaccharide, usually by a stepwise addition of glycosyl chains to endoplasmic reticulum membrane-bound dolichol-P.
Identifier: GO:0006488
Synonyms: dolichol-linked oligosaccharide anabolism; dolichol-linked oligosaccharide biosynthesis; dolichol-linked oligosaccharide formation; dolichol-linked oligosaccharide synthesis; N-linked glycan precursor biosynthesis; N-linked glycan precursor biosynthetic process
Parent terms: is a carbohydrate derivative biosynthetic process; part of protein N-linked glycosylation
